# positive regulation of cyclin-dependent protein kinase activity (GO:1904031)

Organism: Caenorhabditis elegans
Source: WormEnrichr library GO Biological Process 2018
Set type: genes annotated to a Gene Ontology biological process

Genes (9):
- cit-1.2 (Cyclin-T1.2)
- Y71G12B.27 (Cyclin-dependent kinases regulatory subunit)
- cic-1 (Cyclin-C)
- cks-1 (Cyclin-dependent kinases regulatory subunit)
- cyl-1 (Cyclin L homolog cyl-1)
- cit-1.1 (Cyclin-T1.1)
- cyh-1 (Cyclin-H)
- cyy-1 (Cyclin-Y)
- ccnk-1 (Cyclin-like domain-containing protein)
